# rRNA (cytosine-N4-)-methyltransferase activity

Organism: Gallus gallus
Source: Gene Ontology annotations
Aspect: molecular function
Evidence codes: IBA biological aspect of ancestor; IEA electronic annotation

Catalysis of the reaction: a cytidine in rRNA + S-adenosyl-L-methionine = an N(4)-methylcytidine in rRNA + H+ + S-adenosyl-L-homocysteine.

Genes annotated directly (1):
- METTL15 (methyltransferase 15, mitochondrial 12S rRNA N4-cytidine): enables, IBA; IEA

Identifier: GO:0071424
Parent terms: is a N-methyltransferase activity; is a rRNA (cytosine) methyltransferase activity
